Organism: Gallus gallus
Source: miEAA, miRBase Seed family mature

microRNAs (1):
gga-miR-6700-3p

microRNA set: CACUCUC
